GO term: glucose mediated signaling pathway
Species: Nakaseomyces glabratus CBS 138
Database: Gene Ontology annotations
Description: The process in which a change in the level of mono- and disaccharide glucose trigger the expression of genes controlling metabolic and developmental processes.
Identifier: GO:0010255
Synonyms: glucose mediated signalling
Parent terms: is a hexose mediated signaling; part of cellular response to glucose stimulus
Child terms with annotated genes: adenylate cyclase-activating glucose-activated G protein-coupled receptor signaling pathway (5)
Aspect: biological process
Evidence codes: IMP mutant phenotype

Genes annotated directly (1):
- SNF3 (glucose sensor): acts upstream of or within, IMP PMID:26648919

Further genes annotated to more specific terms (5):
- CAGL0G09020g
- CAGL0I08195g
- CAGL0D03168g
- CAGL0K09790g
- CAGL0L10230g
